Organism: Mus musculus (genes given as human orthologs)
Source: Harmonizome dataset ENCODE Transcription Factor Binding Site Profiles
Set type: transcription factor binding site profile
Association: gene-transcription factor binding site profile associations by binding of transcription factor near transcription start site of gene in cell line
Measurement: transcription factor DNA-binding by ChIP-seq

Genes (2163):
A3GALT2, AAAS, AACS, AAGAB, AAK1, AAMDC, AANAT, AAR2, AARSD1, AASDH, AASDHPPT, ABCA17P, ABCA3, ABCA7, ABCB10, ABCB4, ABCB6, ABCB8, ABCC1, ABCC4, ABCC5, ABCC6, ABCC9, ABCD3, ABCF2,
ABCF3, ABCG1, ABCG2, ABCG4, ABHD15, ABHD16A, ABHD17B, ABHD2, ABHD4, ABHD8, ABI1, ABI2, ABI3, ABL1, ABLIM3, ABRACL, ABRAXAS1, ABRAXAS2, ABT1, ABTB2, ACAA2, ACAD8, ACADSB, ACAP3, ACAT1,
ACAT2, ACBD4, ACBD5, ACBD6, ACCS, ACER2, ACER3, ACHE, ACIN1, ACKR1, ACLY, ACO2, ACOT4, ACOT6, ACOT8, ACOT9, ACOX1, ACP5, ACP6, ACSL4, ACSL5, ACSS1, ACTA2, ACTB, ACTL10,
ACTL9, ACTN3, ACTN4, ACTR10, ACTR1A, ACTR1B, ACTR3B, ACTR5, ACVR2A, ACYP1, ADAM21, ADAM22, ADAM30, ADAM9, ADAMTS13, ADAMTS3, ADAMTS6, ADAP1, ADAP2, ADAR, ADAT2, ADAT3, ADCK5, ADCY6, ADCY7,
ADD1, ADD3, ADGRE4P, ADGRE5, ADGRF3, ADGRG5, ADGRG6, ADGRG7, ADGRL1, ADH5, ADISSP, ADK, ADM2, ADNP2, ADO, ADORA2B, ADORA3, ADPGK, ADPRH, ADRA1A, ADSS1, ADSS2, AFF1, AFF3, AFF4,
AFG3L2, AFTPH, AGA, AGAP3, AGBL5, AGER, AGFG1, AGFG2, AGO1, AGO2, AGPAT1, AGPAT4, AGPAT5, AGPS, AGR2, AGTRAP, AHCTF1, AHCY, AHCYL1, AHCYL2, AHSA1, AHSA2P, AIF1, AIF1L, AIFM1,
AIFM2, AIMP2, AIPL1, AIRN, AK1, AK8, AKAP10, AKAP11, AKAP13, AKAP6, AKAP7, AKAP8, AKAP8L, AKIRIN1, AKIRIN2, AKNA, AKNAD1, AKR1A1, AKR1B1, AKR1E2, AKT1, AKT1S1, AKT2, ALAD, ALAS2,
ALB, ALDH18A1, ALDH1A1, ALDH1B1, ALDH1L2, ALDH3A1, ALDH3A2, ALDH3B1, ALDH4A1, ALDH5A1, ALDH8A1, ALDH9A1, ALDOA, ALG12, ALG13, ALG2, ALG5, ALG6, ALG9, ALKBH1, ALKBH2, ALMS1, ALOX12B, ALOX5, ALOX5AP,
ALPK1, ALPK3, ALPL, ALS2, AMD1, AMD1P2, AMDHD1, AMDHD2, AMER1, AMFR, AMHR2, AMMECR1L, AMOTL1, AMPD2, AMZ1, AMZ2, ANAPC13, ANAPC15, ANAPC16, ANAPC5, ANG, ANGPT1, ANGPTL4, ANGPTL6, ANKFY1,
ANKLE1, ANKLE2, ANKMY2, ANKRA2, ANKRD12, ANKRD13A, ANKRD16, ANKRD17, ANKRD23, ANKRD26, ANKRD27, ANKRD28, ANKRD33B, ANKRD36, ANKRD39, ANKRD40, ANKRD54, ANKRD55, ANKRD61, ANKS1A, ANLN, ANO10, ANO6, ANP32A, ANP32B,
ANP32E, ANTKMT, ANXA2, ANXA5, ANXA7, AOX1, AP1G1, AP1M1, AP1M2, AP1S2, AP2A1, AP2A2, AP2S1, AP3M1, AP3M2, AP4E1, AP4M1, AP5S1, APAF1, APBA1, APBB1IP, APBB3, APEH, APEX1, APH1A,
API5, APIP, APLF, APLP2, APMAP, APOA1, APOA4, APOBEC1, APOBEC3B, APOBR, APOC1, APOC3, APOC4, APOE, APOOL, APPL1, APPL2, APTX, AQP1, AQP11, AQP3, AQP8, AQP9, ARAF, ARAP3,
AREL1, ARF4, ARF5, ARFGAP2, ARFGAP3, ARFIP1, ARFIP2, ARHGAP10, ARHGAP11A, ARHGAP12, ARHGAP15, ARHGAP17, ARHGAP21, ARHGAP22, ARHGAP25, ARHGAP30, ARHGAP33, ARHGAP4, ARHGAP9, ARHGDIB, ARHGDIG, ARHGEF1, ARHGEF12, ARHGEF18, ARHGEF25,
ARHGEF33, ARHGEF40, ARHGEF9, ARID1B, ARID3A, ARID3B, ARID4A, ARID4B, ARID5A, ARIH1, ARIH2, ARK2N, ARL1, ARL10, ARL13B, ARL14EPL, ARL15, ARL2, ARL4A, ARL4D, ARL5C, ARL6IP1, ARL6IP4, ARL6IP5, ARL8B,
ARMC1, ARMC5, ARMC6, ARMC7, ARMC8, ARMCX2, ARMCX5, ARMH3, ARPC1A, ARPC1B, ARPC2, ARPC3, ARPC4, ARPC5L, ARPP19, ARRB1, ARRB2, ARRDC2, ARRDC3, ARSA, ARSB, ARSG, ARSK, ART3, ART4,
ARTN, ARV1, AS3MT, ASAH2, ASAP1, ASB1, ASB10, ASB11, ASB13, ASB17, ASB6, ASB7, ASCC1, ASCC2, ASCC3, ASCL5, ASF1A, ASF1B, ASGR1, ASH2L, ASIC1, ASIC4, ASL, ASNS, ASPDH,
ASPH, ASPM, ASPSCR1, ASTE1, ASTL, ASXL1, ASXL2, ATAD1, ATAD2, ATAD5, ATAT1, ATE1, ATF1, ATF3, ATF4, ATF5, ATF6, ATF6B, ATF7, ATF7IP, ATG10, ATG101, ATG2A, ATG4A, ATG4B,
ATG4C, ATG4D, ATG9B, ATL1, ATL2, ATL3, ATM, ATMIN, ATOSB, ATOX1, ATP10D, ATP13A1, ATP13A2, ATP13A3, ATP1A1, ATP1B2, ATP2A3, ATP2B4, ATP2C1, ATP5F1B, ATP5IF1, ATP5MC1, ATP5MC2, ATP5MC3, ATP5ME,
ATP5MG, ATP5PD, ATP5PO, ATP6V0A1, ATP6V0A4, ATP6V0C, ATP6V0D1, ATP6V0E1, ATP6V1A, ATP6V1B2, ATP6V1F, ATP6V1G2, ATP7B, ATP8A1, ATP8B3, ATP9B, ATPAF1, ATPAF2, ATPSCKMT, ATRAID, ATRIP, ATRN, ATRNL1, ATRX, ATXN1,
ATXN7, ATXN7L3, AURKA, AURKAIP1, AVEN, AVIL, AVL9, AVPI1, AXIN1, AZI2, AZIN1, B2M, B3GALNT2, B3GNT2, B3GNT3, B3GNT9, B4GALT1, B4GALT3, B4GALT6, B9D2, BAAT, BABAM1, BABAM2, BACC1, BACH1,
BAD, BAG1, BAG3, BAG5, BAG6, BAHCC1, BAHD1, BAIAP2, BAMBI, BANP, BAP1, BARD1, BATF2, BAZ1A, BAZ2A, BAZ2B, BBC3, BBLN, BBOF1, BBS1, BBS12, BBS5, BBS9, BBX, BCAS3,
BCAT2, BCCIP, BCDIN3D, BCL2, BCL2L13, BCL2L15, BCL3, BCL9L, BCLAF1, BCO1, BCS1L, BDH1, BECN1, BEX4, BFAR, BICD2, BICDL1, BICRAL, BIN2, BIN3, BIRC2, BIRC3, BLCAP, BLM, BLMH,
BLOC1S2, BLOC1S4, BLOC1S6, BLVRA, BLVRB, BLZF1, BMP2K, BMPR1A, BMPR2, BNIP2, BNIP3L, BOD1, BOD1L1, BOLA1, BORA, BORCS6, BORCS7, BRAF, BRAT1, BRCA1, BRD7, BRD9, BRF1, BRI3, BRIP1,
BRIX1, BRMS1, BRMS1L, BRPF1, BRPF3, BRWD3, BSG, BSPRY, BTAF1, BTBD1, BTBD10, BTBD16, BTBD19, BTBD2, BTBD7, BTBD8, BTC, BTD, BTF3L4, BTG1, BTG2, BTK, BTNL10P, BTRC, BUB3,
BUD31, BZW2, C10orf88, C11orf24, C11orf42, C11orf91, C12orf43, C12orf56, C12orf57, C12orf71, C14orf119, C15orf61, C15orf62, C16orf54, C16orf86, C16orf90, C17orf58, C17orf75, C19orf38, C19orf81, C1GALT1, C1orf116, C1orf146, C1orf162, C1orf21,
C1orf35, C1orf52, C1orf54, C1orf74, C1QB, C1QTNF1, C1QTNF2, C1RL, C1S, C21orf91, C22orf23, C2CD2L, C2CD3, C2orf42, C2orf69, C2orf76, C3, C3AR1, C3orf38, C3orf80, C4orf17, C4orf46, C5orf15, C5orf22, C5orf52,
C5orf63, C6orf141, C6orf47, C6orf62, C8G, C8orf82, C9orf40, C9orf43, C9orf72, C9orf85, CA1, CA11, CA12, CA2, CA5B, CA6, CA7, CA9, CAB39, CAB39L, CABIN1, CABLES2, CABP1, CACNA1F, CACNB1,
CACTIN, CACUL1, CACYBP, CAD, CALCOCO1, CALHM2, CALHM5, CALM1, CALM2, CALM3, CALML3, CALR, CAMK1D, CAMKK1, CAMKMT, CAMLG, CAMSAP1, CAMSAP2, CAMSAP3, CAND2, CANX, CAP2, CAPG, CAPN1, CAPN10,
CAPN2, CAPN7, CAPN8, CAPRIN2, CAPZA1, CAPZA2, CAPZB, CARD19, CARD6, CARF, CARHSP1, CARM1, CARS2, CASC3, CASK, CASKIN2, CASP1, CASP2, CASP3, CASP6, CASP7, CASP8, CASP8AP2, CASP9, CAT,
CATSPER2, CATSPERG, CBFA2T3, CBL, CBLL1, CBR4, CBX2, CBX5, CBX6, CBX8, CBY1, CCAR1, CCAR2, CCDC102A, CCDC107, CCDC117, CCDC12, CCDC120, CCDC126, CCDC137, CCDC14, CCDC141, CCDC142, CCDC146, CCDC15,
CCDC159, CCDC17, CCDC171, CCDC174, CCDC18, CCDC186, CCDC22, CCDC28B, CCDC32, CCDC34, CCDC38, CCDC43, CCDC47, CCDC50, CCDC54, CCDC57, CCDC63, CCDC71, CCDC74A, CCDC77, CCDC85C, CCDC87, CCDC88B, CCDC9, CCDC9B,
CCM2, CCM2L, CCNA2, CCNC, CCND2, CCND3, CCNE2, CCNG1, CCNG2, CCNI, CCNJ, CCNK, CCNL2, CCNT1, CCR1, CCR2, CCR3, CCR7, CCRL2, CCS, CCT2, CCT3, CCT5, CCT6A, CCT6B,
CCT7, CCT8, CCZ1, CD151, CD164L2, CD180, CD19, CD1D, CD200R1, CD200R1L, CD226, CD24, CD274, CD276, CD302, CD3E, CD44, CD47, CD48, CD52, CD53, CD55, CD59, CD6, CD7,
CD81, CD82, CD84, CD86, CDA, CDADC1, CDAN1, CDC123, CDC14A, CDC14B, CDC16, CDC25A, CDC25B, CDC26, CDC27, CDC37L1, CDC40, CDC42, CDC42EP1, CDC42EP3, CDC42EP4, CDC42SE1, CDC42SE2, CDC45, CDC6,
CDCA2, CDCA3, CDCA4, CDCA5, CDCA7, CDCP2, CDH10, CDH24, CDIPT, CDK12, CDK16, CDK19, CDK20, CDK5, CDK5RAP3, CDK8, CDKAL1, CDKN1B, CDKN2AIP, CDKN2B, CDKN2C, CDNF, CDPF1, CDR2, CDR2L,
CDS2, CDT1, CEACAM18, CEBPG, CEBPZ, CECR2, CEL, CELA1, CELA3B, CELF3, CELF6, CEND1, CENPA, CENPB, CENPC, CENPE, CENPH, CENPI, CENPL, CENPO, CENPU, CENPV, CEP120, CEP128, CEP164,
CEP295, CEP350, CEP41, CEP44, CEP55, CEP57, CEP63, CEP68, CEP70, CEP76, CEP78, CEP83, CEP89, CEP95, CEP97, CEPT1, CERK, CERS2, CERS4, CERS5, CERT1, CETN2, CETN3, CFAP20, CFAP210,
CFAP276, CFAP298, CFAP36, CFAP57, CFAP68, CFAP70, CFAP96, CFDP1, CFI, CFL1, CFLAR, CFP, CGGBP1, CGRRF1, CHAC2, CHAF1A, CHAF1B, CHCHD1, CHCHD2, CHCHD3, CHCHD5, CHCHD7, CHD1L, CHD2, CHD3,
CHD6, CHD8, CHD9, CHEK1, CHEK2, CHFR, CHIC2, CHID1, CHKB, CHM, CHMP4B, CHMP5, CHMP6, CHMP7, CHN1, CHORDC1, CHPF, CHPF2, CHPT1, CHRNA9, CHST11, CHST15, CHTF18, CHTOP, CHURC1,
CIAO1, CIAO2A, CIAPIN1, CIART, CIB1, CIB2, CIC, CIDEA, CIMAP2, CIMIP6, CINP, CIPC, CIRBP, CIRSR, CISD1, CISD3, CISH, CIT, CITED2, CITED4, CIZ1, CKAP2, CKS1B, CKS2, CLASP1,
CLBA1, CLCA1, CLCA2, CLCA4, CLCC1, CLCN3, CLDN14, CLDN6, CLDN7, CLDN9, CLEC10A, CLEC12A, CLEC2D, CLEC3B, CLEC4A, CLEC4D, CLEC4E, CLEC6A, CLHC1, CLIC1, CLK4, CLN3, CLN8, CLNS1A, CLP1,
CLPTM1L, CLPX, CLRN2, CLRN3, CLSPN, CLSTN3, CLTB, CLTC, CLUH, CLYBL, CMAS, CMC1, CMPK1, CMTM5, CMTM6, CMTM7, CNBD2, CNDP2, CNEP1R1, CNIH2, CNNM2, CNNM4, CNOT1, CNOT10, CNOT2,
CNOT3, CNOT4, CNOT6, CNOT6L, CNP, CNPY2, CNPY3, CNPY4, CNR2, CNST, CNTD1, CNTLN, CNTROB, COA3, COA4, COA6, COA7, COA8, COASY, COG6, COL17A1, COL4A3, COL4A4, COLEC11, COMMD1,
COMMD10, COMMD4, COMMD5, COMMD6, COMMD7, COMMD8, COMTD1, COPA, COPE, COPRS, COPS2, COPS3, COPS4, COPS7A, COPS7B, COPZ1, COPZ2, COQ10A, COQ10B, COQ2, COQ4, COQ5, COQ6, COQ8A, COQ9,
CORO1A, CORO1C, CORO7, COX10, COX11, COX15, COX16, COX17, COX20, COX5A, COX6A1, COX6C, COX7A1, COX7C, COX8A, CP, CPA1, CPA3, CPAP, CPEB3, CPNE3, CPNE7, CPOX, CPQ, CPSF2,
CPSF6, CPSF7, CPT1A, CPXM1, CR1L, CRAT, CRB3, CRBN, CREB1, CREB3, CREBBP, CREBL2, CREBRF, CREG1, CRELD1, CRELD2, CRIP1, CRIP2, CRIPT, CRISP1, CRK, CRKL, CRLF3, CRNKL1, CROCC,
CROT, CRTC3, CRY2, CRYBA4, CRYGA, CRYZL1, CS, CSF2, CSF2RB, CSF2RBP1, CSGALNACT2, CSK, CSNK1G1, CSNK1G2, CSNK2B, CSRNP1, CSRP1, CST6, CST7, CSTF1, CSTF2, CSTF3, CTBP1, CTBS, CTC1,
CTCF, CTDNEP1, CTDSP1, CTDSP2, CTDSPL, CTDSPL2, CTNNA3, CTNND1, CTNS, CTPS1, CTR9, CTRL, CTSA, CTSB, CTSC, CTSE, CTSG, CTSL, CTSS, CTU2, CUEDC1, CUEDC2, CUL3, CUL4A, CUL4B,
CUL9, CUTA, CUTC, CWC15, CWC25, CWC27, CWF19L2, CX3CL1, CXCL10, CXCL2, CXCL3, CXCL5, CXCL9, CXCR4, CXorf65, CXXC1, CYB561, CYB561D2, CYB5B, CYB5D1, CYB5D2, CYB5R3, CYB5R4, CYBA, CYBC1,
CYC1, CYCS, CYLD, CYP11B1, CYP17A1, CYP20A1, CYP27A1, CYP2B6, CYP2W1, CYP4B1, CYP4F12, CYP4F2, CYP4F22, CYP4F3, CYP4X1, CYP51A1, CYREN, CYRIB, CYSLTR1, CYTH3, CYTH4, CZIB, DAAM1, DAD1, DAG1,
DAGLB, DALRD3, DAP, DAP3, DAPK2, DAPP1, DARS1, DARS2, DAZAP1, DBI, DBNL, DBP, DBR1, DBT, DBX2, DCAF10, DCAF11, DCAF12, DCAF13, DCAF15, DCAF5, DCAF6, DCAF7, DCAF8, DCAKD,
DCLRE1C, DCP1A, DCP1B, DCP2, DCPS, DCTN5, DCTN6, DCTPP1, DCUN1D1, DCUN1D3, DDB1, DDB2, DDIAS, DDIT3, DDIT4, DDOST, DDR1, DDT, DDX1, DDX19A, DDX19B, DDX20, DDX23, DDX24, DDX28,
DDX31, DDX39A, DDX39B, DDX3X, DDX3Y, DDX41, DDX42, DDX46, DDX49, DDX5, DDX50, DDX52, DDX54, DDX56, DEDD2, DEF6, DEGS1, DENND10, DENND1A, DENND1B, DENND2D, DENND4A, DENND5A, DENND6A, DENND6B,
DEPDC1B, DEPDC5, DEPDC7, DEPTOR, DERL1, DERL2, DES, DESI1, DEXI, DFFA, DGAT1, DGAT2, DGKA, DGKE, DGKZ, DGUOK, DHCR7, DHDH, DHFR, DHODH, DHRS1, DHRS11, DHRS3, DHRS7, DHTKD1,
DHX15, DHX16, DHX29, DHX33, DHX37, DHX38, DHX40, DHX57, DHX58, DHX8, DHX9, DIAPH1, DIAPH3, DIDO1, DIMT1, DIO2, DIP2B, DIPK2A, DIS3, DIS3L, DISC1, DISP2, DKC1, DKKL1, DLD,
DLEU2, DLG1, DLG4, DLGAP5, DLL4, DLST, DLX1, DMAC2, DMAP1, DMKN, DMTF1, DMTN, DMXL1, DMXL2, DNAAF19, DNAAF4, DNAAF9, DNAH1, DNAH6, DNAI1, DNAI7, DNAJA1, DNAJA3, DNAJA4, DNAJB1,
DNAJB11, DNAJB12, DNAJB14, DNAJB2, DNAJB3P, DNAJB4, DNAJB6, DNAJB9, DNAJC10, DNAJC11, DNAJC13, DNAJC16, DNAJC17, DNAJC18, DNAJC19, DNAJC2, DNAJC21, DNAJC24, DNAJC30, DNAJC5G, DNAJC8, DNASE1L1, DNASE2, DNASE2B, DNLZ,
DNM1, DNM2, DNPEP, DNTTIP1, DNTTIP2, DOCK10, DOCK2, DOCK6, DOCK7, DOCK8, DOCK9, DOHH, DOK2, DOK3, DOLPP1, DONSON, DOP1A, DOP1B, DORIP1, DPAGT1, DPEP2, DPEP3, DPF2, DPF3, DPH3,
DPH6, DPP8, DPP9, DPY19L4, DPYSL2, DR1, DRAM1, DRAM2, DRC2, DRC7, DRG1, DRG2, DROSHA, DSC2, DSCC1, DSTN, DSTYK, DTL, DTNB, DTNBP1, DTWD1, DTWD2, DTX1, DTX3, DTX4,
DTYMK, DUS1L, DUS2, DUS3L, DUSP10, DUSP12, DUSP14, DUSP16, DUSP18, DUSP19, DUSP2, DUSP23, DUSP28, DUSP3, DUSP5, DUSP6, DUSP7, DVL2, DXO, DYM, DYNC1H1, DYNC1I2, DYNLL1, DYRK3, E2F1,
E2F2, E2F3, E2F4, E2F8, E4F1, EAF1, EAF2, EBAG9, EBNA1BP2, EBP, EBPL, ECD, ECE1, ECI2, ECSIT, ECT2, EDA, EDEM3, EDNRA, EEA1, EEF1B2, EEF1D, EEFSEC, EEIG1, EEIG2,
EEPD1, EFCAB10, EFCAB11, EFCAB3, EFCAB7, EFCAB8, EFEMP2, EFHD2, EFNA4, EFS, EFTUD2, EGLN1, EGR2, EGR3, EHBP1, EHBP1L1, EHD2, EHD3, EHD4, EHF, EHHADH, EHMT2, EIF1, EIF1AX, EIF1B,
EIF2A, EIF2AK1, EIF2AK3, EIF2AK4, EIF2B4, EIF2B5, EIF2S3, EIF3A, EIF3B, EIF3C, EIF3D, EIF3F, EIF3I, EIF3J, EIF3L, EIF4E, EIF4EBP1, EIF4EBP2, EIF4ENIF1, EIF4G1, EIF5A, EIF5B, EIF6, ELAC1, ELF1,
ELF4, ELF5, ELL, ELL2, ELMO2, ELOF1, ELOVL1, ELOVL3, ELOVL5, ELOVL7, ELP2, ELP3, ELP4, ELP5, ELP6, EMC1, EMC10, EMC2, EMC3, EMC4, EMC7, EMC9, EMILIN1, EMILIN2, EML2,
EML3, EML4, EML6, EMP1, EMP3, EMSY, ENDOD1, ENKD1, ENKUR, ENO1, ENO2, ENO3, ENPP4, ENPP5, ENSA, ENTHD1, ENTPD5, ENTPD6, ENTPD8, ENTREP3, ENY2, EP400, EPB41, EPB41L1, EPB41L5,
EPB42, EPC1, EPG5, EPM2AIP1, EPN1, EPN2, EPOR, EPRS1, EPX, ERAP1, ERC1, ERCC3, ERCC6L, ERCC6L2, ERG28, ERI1, ERICH6, ERLIN1, ERMAP, ERMP1, ERN1, ERO1A, ERO1B, ERV3-1, ESCO2,
ESPL1, ESPN, ESPNL, ESR1, ESRRA, ESYT1, ESYT2, ETAA1, ETFB, ETFDH, ETNK2, ETV4, EVA1C, EVI5, EVI5L, EWSR1, EXO5, EXOC1, EXOC3, EXOC7, EXOC8, EXOG, EXOSC1, EXOSC2, EXOSC7,
EXOSC8, EXOSC9, EXTL2, EYA3, EZR, F2, F2R, F8A1, FAAH, FAAP20, FAAP24, FABP1, FADD, FADS3, FAF2, FAHD1, FAIM, FAM117A, FAM117B, FAM120C, FAM124B, FAM133B, FAM13B, FAM149B1, FAM156A,
FAM161B, FAM162A, FAM168A, FAM168B, FAM169A, FAM174A, FAM174C, FAM178B, FAM184A, FAM185A, FAM187A, FAM193B, FAM199X, FAM20B, FAM216A, FAM219A, FAM222B, FAM227A, FAM229B, FAM3A, FAM50A, FAM53A, FAM53B, FAM76A, FAM76B,
FAM78A, FAM89B, FAM91A1, FAN1, FANCA, FANCC, FANCD2, FANCE, FANCI, FANCM, FAR1, FARS2, FARSA, FARSB, FASTKD1, FASTKD3, FBH1, FBL, FBLN2, FBP2, FBXL12, FBXL14, FBXL15, FBXL17, FBXL18,
FBXL19, FBXL20, FBXL8, FBXO11, FBXO24, FBXO28, FBXO3, FBXO33, FBXO34, FBXO36, FBXO4, FBXO42, FBXO43, FBXO47, FBXO48, FBXO5, FBXO6, FBXO8, FBXO9, FBXW11, FBXW7, FCER1A, FCER1G, FCER2, FCF1,
FCGR1A, FCGR2A, FCGR2B, FCHSD1, FCHSD2, FCRL1, FDFT1, FDPS, FDX1, FDXACB1, FDXR, FECH, FEM1B, FEN1, FERMT3, FEZ2, FFAR1, FGD2, FGD3, FGD6, FGF1, FGF11, FGF2, FGF21, FGFBP3,
FGFR3, FGFRL1, FGR, FHDC1, FHIP1B, FHIP2A, FHIP2B, FIBP, FIGNL1, FIP1L1, FIS1, FITM1, FIZ1, FKBP14, FKBP15, FKBP1A, FKBP1B, FKBP3, FKBP4, FKBPL, FKTN, FLCN, FLI1, FLII, FLNB,
FLOT1, FLT3LG, FLVCR1, FLYWCH1, FMC1, FMO5, FMR1, FN3K, FNBP4, FNDC3A, FNDC5, FNIP1, FNIP2, FNTB, FOS, FOSL2, FOXD2, FOXH1, FOXM1, FOXN2, FOXO1, FOXO3, FOXO4, FOXP4, FPGS,
FPGT, FPR1, FRA10AC1, FRAT2, FRMD5, FRRS1, FRYL, FSCB, FSD2, FTH1, FTO, FTSJ1, FTSJ3, FUBP1, FUBP3, FUCA1, FUNDC1, FUNDC2, FURIN, FXN, FXR1, FXYD5, FYB1, FYCO1, FYTTD1,
FZD4, FZD5, FZD7, FZD9, G2E3, G6PC3, G6PD, GAA, GABARAP, GABARAPL1, GABARAPL2, GABPB1, GADD45A, GADD45B, GADD45G, GAL3ST2, GALK1, GALK2, GALNS, GALNT1, GALNT10, GALNT11, GALNT7, GAMT, GAN,
GANAB, GAPDHS, GAR1, GAREM1, GARIN2, GARIN5A, GAS2L1, GAS2L3, GASK1B, GATA1, GATA3, GATAD2A, GATAD2B, GATB, GATC, GBA1, GBE1, GBF1, GBGT1, GBP3, GBX1, GCC1, GCC2, GCDH, GCFC2,
GCH1, GCLC, GCLM, GDAP2, GDE1, GDF3, GDF9, GDI2, GDPD1, GDPD5, GDPGP1, GEM, GEMIN2, GEMIN4, GEMIN6, GEMIN7, GEMIN8, GET3, GET4, GFAP, GFI1B, GFOD1, GFOD2, GFPT1, GFRA4,
GGA1, GGACT, GGCT, GGH, GGNBP2, GGPS1, GGTA1P, GID4, GID8, GIN1, GINS1, GIP, GIPC3, GIPR, GIT2, GJC2, GLA, GLCCI1, GLIPR1, GLIPR2, GLMN, GLO1, GLOD4, GLOD5, GLRX,
GLRX5, GLS, GLT8D1, GLTP, GLTPD2, GLUD1, GM2A, GMDS, GMEB1, GMFG, GMPPA, GMPPB, GMPS, GNA11, GNA12, GNA13, GNA15, GNAI2, GNAI3, GNAT2, GNB1, GNB1L, GNB2, GNB3, GNB5,
GNG10, GNG13, GNG2, GNG7, GNGT2, GNL1, GNL3L, GNPNAT1, GNPTAB, GOLGA1, GOLGA5, GOLGA7, GOLGA7B, GOLM1, GOLPH3, GOLPH3L, GOLT1B, GOPC, GORAB, GORASP1, GORASP2, GOSR2, GOT1, GOT1L1, GP1BA,
GP5, GP9, GPALPP1, GPANK1, GPAT4, GPATCH1, GPATCH2, GPATCH2L, GPATCH8, GPBAR1, GPBP1, GPBP1L1, GPCPD1, GPD2, GPHN, GPN3, GPR108, GPR137, GPR146, GPR155, GPR171, GPR174, GPR179, GPR183, GPR19,
GPR52, GPR55, GRK2, HDHD5, HIKESHI, HPF1, HROB, HYCC1, HYCC2, IFT38, IFTAP, IHO1, IL40, ILRUN, INAVA, INKA1, INKA2, INTS15, INTS6L, JAML, KASH5, KAT14, KICS2, KNL1, KYAT3,
LTAP1, MACIR, MAPDA, METTL26, MIA2, MICOS13, MIMS1, MIMS2, MINDY1, MINDY2, MIX23, MRNIP, MTRFR, MYG1, NCBP3, NIBAN1, NIPSNAP2, NKAPD1, NOCT, NOP53, NOPCHAP1, ODAD1, ODAD3, ODR4, PABIR1,
PHETA1, PHETA2, PIMREG, PRMT2IP, PRXL2A, PRXL2C, QTGAL, RACK1, RADX, RETREG3, RIMOC1, RIOX1, RIPOR1, RIPOR3, RMC1, RMP64, RTRAF, RUMY1, SACK1D, SACK1G, SELENOI, SGF29, SHFL, SHLD1, SHLD2,
SIRAL2, SLC49A4, SLF2, SLX9, SOFU1, SPACA9, SPINDOC, SPMIP4, STEEP1, SVBP, TASL, TASOR, TEDC1, TEDC2, TENT5A, TENT5C, TENT5D, TIMCC, TIMM29, TLCD3B, TMEM267, TOGARAM1, TRIR, TRMO, TSLIG2,
TWNK, UQCC4, UQCC6, UTP25, VEGFD, VMA22, VPS26C, VPS35L, VSIR, WDCP, XTBD1, YJU2, ZSWIM9

Gene set: GATA1_MEL cell line_mm9_2
